Proteins Involved in Breast Cancer Related to IGF1R/Akt Signaling Pathway
Homo sapiens, Enrichr library Elsevier Pathway Collection

Set type: genes taking part in a curated pathway
Resource: http://www.transgene.ru/disease-pathways/

Genes (55):
- MAP2K1 (mitogen-activated protein kinase kinase 1)
- IGFBP5 (insulin like growth factor binding protein 5)
- TP53 (tumor protein p53)
- MUC4 (mucin 4, cell surface associated)
- SRC (SRC proto-oncogene, non-receptor tyrosine kinase)
- IGF2 (insulin like growth factor 2)
- RAF1 (Raf-1 proto-oncogene, serine/threonine kinase)
- BRAF (B-Raf proto-oncogene, serine/threonine kinase)
- GRB2 (growth factor receptor bound protein 2)
- PELP1 (proline, glutamate and leucine rich protein 1)
- PTK2 (protein tyrosine kinase 2)
- CCNE1 (cyclin E1)
- STAT1 (signal transducer and activator of transcription 1)
- MMP2 (matrix metallopeptidase 2)
- CAV1 (caveolin 1)
- PDPK1 (3-phosphoinositide dependent protein kinase 1)
- SMAD4 (SMAD family member 4)
- CTNNB1 (catenin beta 1)
- FOS (Fos proto-oncogene, AP-1 transcription factor subunit)
- STAT3 (signal transducer and activator of transcription 3)
- JAK2 (Janus kinase 2)
- IGFBP4 (insulin like growth factor binding protein 4)
- STAT5A (signal transducer and activator of transcription 5A)
- MMP7 (matrix metallopeptidase 7)
- CCND1 (cyclin D1)
- PRKCA (protein kinase C alpha)
- IGFBP2 (insulin like growth factor binding protein 2)
- MYC (MYC proto-oncogene, bHLH transcription factor)
- INS (insulin)
- MAPK1 (mitogen-activated protein kinase 1)
- IGFBP3 (insulin like growth factor binding protein 3)
- PIK3R1 (phosphoinositide-3-kinase regulatory subunit 1)
- PTEN (phosphatase and tensin homolog)
- IRS1 (insulin receptor substrate 1)
- PIK3CA (phosphatidylinositol-4,5-bisphosphate 3-kinase catalytic subunit alpha)
- SP1 (Sp1 transcription factor)
- MAPK3 (mitogen-activated protein kinase 3)
- CDK2 (cyclin dependent kinase 2)
- JUN (Jun proto-oncogene, AP-1 transcription factor subunit)
- AKT1 (AKT serine/threonine kinase 1)
- BCL2 (BCL2 apoptosis regulator)
- MDM2 (MDM2 proto-oncogene)
- SHC1 (SHC adaptor protein 1)
- MMP9 (matrix metallopeptidase 9)
- IGF1 (insulin like growth factor 1)
- SMAD2 (SMAD family member 2)
- SMAD7 (SMAD family member 7)
- MMP3 (matrix metallopeptidase 3)
- GSK3B (glycogen synthase kinase 3 beta)
- BAX (BCL2 associated X, apoptosis regulator)
- IGF1R (insulin like growth factor 1 receptor)
- FOXO3 (forkhead box O3)
- CDKN1A (cyclin dependent kinase inhibitor 1A)
- MTOR (mechanistic target of rapamycin kinase)
- SMAD3 (SMAD family member 3)
